Organism: Homo sapiens
Source: Enrichr library PFOCR Pathways 2023
Set type: genes read from a pathway figure of a published paper
Resource: https://pfocr.wikipathways.org/

Genes (10):
PTCH1, CYP27A1, SMO, VDR, CTNNB1, SHH, CYP27B1, VIT, CDH1, CYP2R1

Gene set: PMC4940389 F1
Study: PMC4940389
